CCNO
Homo sapiens, miEAA, miRTarBase mature

microRNAs (4):
- hsa-miR-4719
- hsa-miR-4446-5p
- hsa-miR-215-5p
- hsa-miR-192-5p
